GO term: 3',2'-cyclic GMP-AMP synthase activity
Species: Drosophila melanogaster
Database: Gene Ontology annotations
Description: Catalysis of the reaction: GTP + ATP = 3',2'-cGAMP + 2 diphosphate.
Identifier: GO:0140700
Synonyms: 3',2' cyclic-GMP-AMP synthase activity; 3',2'-cyclic GAMP synthase activity
Parent terms: is a cyclic GMP-AMP synthase activity
Aspect: molecular function
Evidence codes: IDA direct assay

Genes annotated directly (2):
- cGlr1 (cGAS-like receptor 1): enables, IDA PMID:34261127; IDA PMID:34261128; IDA (part of cGAS/STING signaling pathway) PMID:37659413
- cGlr2 (cGAS-like receptor 2): enables, IDA PMID:34261128
